Organism: Sus scrofa
Source: Gene Ontology annotations
Aspect: biological process
Evidence codes: IBA biological aspect of ancestor; IEA electronic annotation

Genes annotated directly (4):
- RSPO1 (R-spondin 1): involved in, IEA
- ARAP1 (ArfGAP with RhoGAP domain, ankyrin repeat and PH domain 1): involved in, IEA
- DKK1 (dickkopf WNT signaling pathway inhibitor 1): involved in, IEA
- FLOT1 (flotillin 1): involved in, IBA; IEA

Further genes annotated to more specific terms (36):
- FMR1 (Fragile X messenger ribonucleoprotein 1)
- IQSEC1 (IQ motif and Sec7 domain ArfGEF 1)
- EGF (epidermal growth factor)
- IQSEC3 (IQ motif and Sec7 domain ArfGEF 3)
- ANKRD13B (ankyrin repeat domain 13B)
- TBC1D5 (TBC1 domain family member 5)
- GSG1L (GSG1 like)
- RABEP1 (rabaptin, RAB GTPase binding effector protein 1)
- SUSD4 (sushi domain containing 4)
- TAMALIN (trafficking regulator and scaffold protein tamalin)
- ARRB2 (arrestin beta 2)
- ATAD1 (ATPase family AAA domain containing 1)
- CD63 (CD63 molecule)
- IQSEC2 (IQ motif and Sec7 domain ArfGEF 2)
- RNF216 (ring finger protein 216)
- ARRB1 (arrestin beta 1)
- ARC (activity regulated cytoskeleton associated protein)
- NCDN (neurochondrin)
- VAC14 (VAC14 component of PIKFYVE complex)
- APLNR
- UBQLN2 (ubiquilin 2)
- ANKRD13A (ankyrin repeat domain 13A)
- VEGFA (vascular endothelial growth factor A)
- PLCG2 (phospholipase C gamma 2)
- ANKRD13D (ankyrin repeat domain 13D)
- APLN (apelin)
- SYK (spleen associated tyrosine kinase)
- LRPAP1
- DRD4
- PCSK9 (proprotein convertase subtilisin/kexin type 9)
- ITGB3 (integrin subunit beta 3)
- GREM1 (gremlin 1, DAN family BMP antagonist)
- WNT3A (Wnt family member 3A)
- HIP1 (huntingtin interacting protein 1)
- NUMB (NUMB endocytic adaptor protein)
- SFRP4 (secreted frizzled related protein 4)

GO term: regulation of receptor internalization
Any process that modulates the frequency, rate or extent of receptor internalization.
Identifier: GO:0002090
Parent terms: is a regulation of receptor-mediated endocytosis
Regulates: regulates receptor internalization
Child terms with annotated genes: negative regulation of receptor internalization (6); positive regulation of receptor internalization (16); regulation of postsynaptic neurotransmitter receptor internalization (16); regulation of G protein-coupled receptor internalization (3)
